Organism: Homo sapiens
Source: Harmonizome dataset PFOCR Pathway Figure Associations 2024
Set type: pathway
Association: protein-pathway associations extracted from figures in published literature
Measurement: association by literature curation

Genes (45):
AIM2 AXL B2M CCL2 CCL5 CCL7 CCL8 CD38 CD40 CD74 CD80 CD86 CGAS CIITA HLA-A HLA-B IDO1 IFI16 IFIT1 IFNAR1 IFNAR2 IL15 IL27 IL32 IL6
IL7 IRF9 ISG15 ISG20 JAK1 JAK2 JAK3 SIGLEC1 SLAMF7 SOCS3 STAT1 STAT2 STAT3 TLR2 TLR3 TLR4 TLR7 TLR8 TYK2 ZBP1

Gene set: PMC11076713__F8
Schematic model: The interferon and interleukin 27-dependent JAK-STAT signaling pathway (Pathway Figure Optical Character Recognition, )
Study: PMC11076713
Link: https://pfocr.wikipathways.org/figures/PMC11076713__F8.html
